DSG3
Homo sapiens, miEAA, miRTarBase mature

microRNAs (12):
hsa-miR-6741-3p hsa-miR-4638-5p hsa-miR-129-5p hsa-miR-2276-3p hsa-miR-1247-3p hsa-miR-1307-3p hsa-miR-1304-3p hsa-miR-4284 hsa-miR-1206 hsa-miR-6890-3p hsa-miR-8055 hsa-miR-8070
